Organism: Homo sapiens
Source: MSigDB 2026.2.Hs, BioCarta pathways

Members (19):
- PSMA7 (proteasome 20S subunit alpha 7)
- PSMB7 (proteasome 20S subunit beta 7)
- PSMA1 (proteasome 20S subunit alpha 1)
- RPN1 (ribophorin I)
- PSMA2 (proteasome 20S subunit alpha 2)
- PSMB2 (proteasome 20S subunit beta 2)
- PSMB6 (proteasome 20S subunit beta 6)
- UBE2A (ubiquitin conjugating enzyme E2 A)
- PSMA3 (proteasome 20S subunit alpha 3)
- PSMA5 (proteasome 20S subunit alpha 5)
- RPN2 (ribophorin II)
- UBE3A (ubiquitin protein ligase E3A)
- UBA1 (ubiquitin like modifier activating enzyme 1)
- PSMB4 (proteasome 20S subunit beta 4)
- PSMB3 (proteasome 20S subunit beta 3)
- PSMB5 (proteasome 20S subunit beta 5)
- PSMA4 (proteasome 20S subunit alpha 4)
- PSMA6 (proteasome 20S subunit alpha 6)
- PSMB1 (proteasome 20S subunit beta 1)

Gene list: BIOCARTA_PROTEASOME_PATHWAY
Proteasome Complex. Attachment of the ubiquitin peptide to proteins targets them for proteolytic degradation by a complex cellular structure, the proteasome. The regulated proteolysis of proteins by proteasomes removes denatured, damaged or improperly translated proteins from cells and regulates the level of proteins like cyclins or some transcription factors. E1 and E2 enzymes prepare ubiquitin chains that are then attached to proteins by the E3 enzyme. The sequence of ubiquitin and the basic structure and function of the proteasome are highly conserved. The core proteasome in man (20S proteasome) consists of four rings each with 14 subunits stacked on top of each other that are responsible for the proteolytic activity of the proteasome. The PA700 regulatory complex is stacked on the ends of the cylindrical core to form a 26S proteasome. Proteins that are tagged with ubiquitin are recognized and bound by the regulatory subunits, then unfolded in an ATP-dependent manner, and inserted into the core particle, where proteases degrade the protein, releasing small peptides and releasing the ubiquitin intact. The PA28 regulatory complex is alternative regulatory complex that appears to play a role in antigen processing for presentation of peptides to immune cells in the MHC I complex.
